increased cardiac muscle glycogen level
Mus musculus, Mouse Genome Informatics, Mammalian Phenotype annotations of single-gene genotypes

greater than the normal concentration of a readily converted carbohydrate reserve in heart muscle

Identifier: MP:0014071
Synonyms: increased cardiomyocyte glycogen level; increased heart muscle glycogen level; increased myocardial glycogen level
Parent terms: is a abnormal cardiac muscle glycogen level; is a increased muscle glycogen level

Genes whose perturbation gives this phenotype (12):
- Agl (amylo-1,6-glucosidase, 4-alpha-glucanotransferase): Agl<tm1Geno>/Agl<tm1Geno> PMID:25092169; Agl<tm1a(EUCOMM)Wtsi>/Agl<tm1a(EUCOMM)Wtsi> PMID:24613482
- Calr (calreticulin): Calr<tm1Mlk>/Calr<tm1Mlk> PMID:17112388
- Cxadr (coxsackie virus and adenovirus receptor): Cxadr<tm1Dvst>/Cxadr<tm1Dvst> PMID:16079292
- Epm2a (epilepsy, progressive myoclonic epilepsy, type 2 gene alpha): Epm2a<tm1Kzy>/Epm2a<tm1Kzy> PMID:21493628
- Fnip1 (folliculin interacting protein 1): Fnip1<m1Btlr>/Fnip1<m1Btlr> PMID:27303042
- Gaa (glucosidase, alpha, acid): Gaa<tm1Rabn>/Gaa<tm1Rabn> PMID:10838256; Gaa<tm2Rabn>/Gaa<tm2Rabn> PMID:10838256; Gaa<tm1.1Rabn>/Gaa<tm1.1Rabn> PMID:10838256
- Gyg1 (glycogenin 1): Gyg1<tm1a(KOMP)Wtsi>/Gyg1<tm1a(KOMP)Wtsi> PMID:28683291; Gyg1<tm1a(KOMP)Wtsi>/Gyg1<+> PMID:28683291
- Lamp2 (lysosomal-associated membrane protein 2): Lamp2<tm1.2Ces>/Y PMID:34459252
- Nhlrc1 (NHL repeat containing 1): Nhlrc1<tm1(KOMP)Vlcg>/Nhlrc1<tm1(KOMP)Vlcg> PMID:20538597
- Pfkm (phosphofructokinase, muscle): Pfkm<tm1Fbos>/Pfkm<tm1Fbos> PMID:19696889
- Pnpla2 (patatin-like phospholipase domain containing 2): Pnpla2<tm1Rze>/Pnpla2<tm1Rze> PMID:21857651
- Prkag2 (protein kinase, AMP-activated, gamma 2 non-catalytic subunit): Prkag2<tm1.1Geno>/Prkag2<tm1.1Geno> PMID:29097735
